microRNA set: TOP1
Species: Homo sapiens
Database: miEAA, TransmiR Transcription factors precursor

microRNAs (6):
- hsa-mir-663a
- hsa-mir-12136
- hsa-mir-218-1
- hsa-mir-10396a
- hsa-mir-4485
- hsa-mir-3648-2
